Organism: Homo sapiens
Source: miEAA, GO Annotations indirect mature

microRNAs (126):
hsa-miR-1207-5p hsa-miR-1236-3p hsa-miR-1247-3p hsa-miR-133a-3p hsa-miR-133a-5p hsa-miR-133b hsa-miR-135a-5p hsa-miR-143-3p hsa-miR-145-5p hsa-miR-15b-5p hsa-miR-17-3p hsa-miR-182-5p hsa-miR-184 hsa-miR-185-3p hsa-miR-1908-5p hsa-miR-1909-3p hsa-miR-1915-3p hsa-miR-192-5p hsa-miR-200b-3p hsa-miR-2115-5p hsa-miR-214-3p hsa-miR-215-5p hsa-miR-221-3p hsa-miR-24-3p hsa-miR-299-3p
hsa-miR-29a-3p hsa-miR-29b-3p hsa-miR-29c-3p hsa-miR-30a-5p hsa-miR-3119 hsa-miR-3180 hsa-miR-3180-3p hsa-miR-3180-5p hsa-miR-3183 hsa-miR-3196 hsa-miR-326 hsa-miR-33a-3p hsa-miR-3619-5p hsa-miR-3652 hsa-miR-3663-3p hsa-miR-3679-3p hsa-miR-3919 hsa-miR-4265 hsa-miR-4283 hsa-miR-4284 hsa-miR-429 hsa-miR-4296 hsa-miR-4322 hsa-miR-4430 hsa-miR-4446-3p
hsa-miR-4446-5p hsa-miR-4489 hsa-miR-4492 hsa-miR-4498 hsa-miR-4505 hsa-miR-4533 hsa-miR-4649-3p hsa-miR-4656 hsa-miR-4673 hsa-miR-4681 hsa-miR-4685-5p hsa-miR-4705 hsa-miR-4706 hsa-miR-4707-5p hsa-miR-4722-5p hsa-miR-4723-3p hsa-miR-4731-5p hsa-miR-4736 hsa-miR-4747-5p hsa-miR-4749-5p hsa-miR-4763-3p hsa-miR-4770 hsa-miR-4804-5p hsa-miR-5001-5p hsa-miR-5008-5p
hsa-miR-501-3p hsa-miR-502-3p hsa-miR-5088-5p hsa-miR-5193 hsa-miR-5196-5p hsa-miR-520a-5p hsa-miR-525-5p hsa-miR-539-5p hsa-miR-5787 hsa-miR-583 hsa-miR-6085 hsa-miR-6088 hsa-miR-6501-3p hsa-miR-6515-3p hsa-miR-663a hsa-miR-6721-5p hsa-miR-6722-3p hsa-miR-6746-3p hsa-miR-676-5p hsa-miR-6764-5p hsa-miR-6769b-3p hsa-miR-6784-3p hsa-miR-6787-5p hsa-miR-6792-5p hsa-miR-6795-3p
hsa-miR-6801-5p hsa-miR-6802-3p hsa-miR-6805-5p hsa-miR-6813-5p hsa-miR-6816-5p hsa-miR-6817-3p hsa-miR-6826-3p hsa-miR-6837-5p hsa-miR-6846-5p hsa-miR-6848-5p hsa-miR-6862-3p hsa-miR-6873-3p hsa-miR-6887-3p hsa-miR-6892-3p hsa-miR-7-1-3p hsa-miR-7-2-3p hsa-miR-7-5p hsa-miR-7110-3p hsa-miR-7111-3p hsa-miR-7113-5p hsa-miR-7150 hsa-miR-7162-3p hsa-miR-760 hsa-miR-761 hsa-miR-762
hsa-miR-96-5p

microRNA set: microspike assembly (GO:0030035)
